# intermembrane sphingolipid transfer

Organism: Rattus norvegicus
Source: Gene Ontology annotations
Aspect: biological process
Evidence codes: IEA electronic annotation; ISO sequence orthology

The transport of sphingolipids between membranes in which a sphingolipid molecule is transported through an aqueous phase from the outer leaflet of a donor membrane to the outer leaflet of an acceptor membrane. This process does not require metabolic energy and can be either spontaneous or mediated by lipid transfer proteins (LTPs).

Genes annotated directly (1):
- Cert1 (ceramide transporter 1): involved in, IEA; ISO

Identifier: GO:0120012
Parent terms: is a nitrogen compound transport; is a intermembrane lipid transfer
